Organism: Homo sapiens
Source: Harmonizome dataset GeneRIF Biological Term Annotations
Set type: biological term
Association: gene-biological term associations from literature-supported statements describing functions of genes
Measurement: association by literature curation

Genes (31):
ACAN BDNF CD68 COL2A1 CRP CXCL10 CYP24A1 EGFR ELN FBN1 IGF1 IL1B IL4 KCNK2 LEP LTBP2 MFAP2 NGF NTRK2 PAPPA PRM1 PRM2 SEPTIN12 SEPTIN4 SLC26A8
TAC1 THBS2 TNF TNFRSF1B TNFSF11 XCL1

Gene list: annulus
The extracellular matrix that is a regularly spaced circumferential ridge present in the cortical region of the cuticle. Annuli are delineated by annular furrows and are present throughout the cuticle with the exception of lateral regions where longitudinal alae are present. (Gene Ontology, GO_0060107)
